P-P-bond-hydrolysis-driven transmembrane transporter activity (GO:0015405)
Drosophila melanogaster, FlyEnrichr library GO Molecular Function 2018

Set type: genes annotated to a Gene Ontology molecular function

Genes (59):
CG7627 Sec61beta st CG3164 Tom40 Hmt-1 CG9663 CG11069 CG11898 CG31213 CG11779 CG9270 Tim9b Tim17a1 CG1494 CG6052 ldd CG1801 CG1724 bw tomboy40 CG31121 CG31793 CG5853 CG42816
ABCB7 Tom7 CG43672 CG4822 Tom70 Mrp4 Sur CG3156 Tim17b1 E23 CG1824 CG10505 Tim17b2 CG32091 l(2)03659 mge MRP Tim9a tomboy20 Tim13 CG31229 Tim8 CG7806 CG8908 CG17646
Cftr Tim17a2 Mrp5 CG31792 w Atet Tom20 CG9664 CG31689
